# factorpositive

Organism: Homo sapiens
Source: Harmonizome dataset GeneRIF Biological Term Annotations
Set type: biological term
Association: gene-biological term associations from literature-supported statements describing functions of genes
Measurement: association by literature curation

Genes (7):
BMP7 CCR5 CHGA ENDOG F3 SYP VEGFA
